Transcription factor: Zic3 (zinc finger protein of the cerebellum 3)
Species: Mus musculus
Database: TFLink, small-scale evidence

Targets (1):
- Nanog (Nanog homeobox): chromatin immunoprecipitation assay, inferred by curator [GTRD, TRRUST]; PMID 23421367, 27924024, 29087512, 20872845
